ATF6 (activating transcription factor 6)
Homo sapiens, ChEA3 tissue library, brain

Content: genes co-expressed with the factor in samples of this tissue

Co-expressed genes (300):
RP11-19P22.6, RP11-388K12.3, RAP2B, CSNK1A1, EIF4E, ZKSCAN3, RP13-395E19.2, STRN3, NPPA, ZNF549, RSPRY1, PAFAH1B2, DDX5, MTPAP, ODR4, CCNG1, TMEM41B, RNF217, BROX, C6orf62, LCLAT1, CDH6, RPL23AP31, LL22NC03-22A12.12, ZNF286A,
C1orf56, FNDC3B, CHP1, MIER1, MMP16, RESF1, RO60, TMEM33, SUCO, SEC22B, BAG4, RBBP4P1, HACD3, ASB3, SAR1A, CR848007.5, SET, EIF2S3, ENAH, TP53BP1, TOR1AIP2, PPP1CB, CAPZA1, SCYL2, RP11-572P18.1,
WNK3, RASSF9, THRAP3, TMEM209, MRPL42, ELP3, EIF3E, CALU, ARID2, F2RL3, IGLV2-23, CAMK2D, MORF4L1, ARF6, TRA2A, LSM5, SBNO1, ANKRD10, RFFL, GNAI3, TGFBR1, IGDCC4, RP11-928F19.3, PSMA4, ZNF518B,
DPYSL2, KBTBD7, PTBP2, SEC23IP, RAD54B, ADAM10, UBA6, PHKB, COPB1, BMPR1A, PAN3, MMADHC, RAB3D, GPC6, PAICS, PCMTD2, CEP97, C4orf46, DCUN1D4, SOX11, SRP9, CCNC, RAP2C, CRYZ, CACUL1,
FAM76A, SRPRB, RP11-420K10.1, CD27, UBE2W, BCAT1, ACVR2A, CDC42, TECRL, PTEN, EEF1A1P34, CAPZA2, WDR11, EDA2R, UGCG, PATE4, PSMA2, LARP4, TMTC3, BNIP3L, MFSD8, DERL2, N4BP2L2, AC099799.1, SLC39A9,
SSR1, AP5M1, UBR2, EPRS1, RP11-157L3.9, NUP43, CDC123, PRKD3, AC068831.17, ARF1P2, UBQLN3, THUMPD1, NCK1, ZFHX4, BZW1, DCLRE1C, PIAS1, ALG10B, ZFX, ZNF451, CPD, PCMTD1, RP11-275F13.3, CLIC2, WEE1,
ZBTB37, RHOJ, DFFA, TASOR, ABCB7, YWHAZ, SKIDA1, EXOC5, PTPN14, ANP32E, PGM3, ZNF217, CALM2, SMPDL3A, CCNYL2, ARF4, XRCC5, ZC2HC1A, REST, CBX5, KCNE1, JAM2, SLC16A1, NHSL1, SESN3,
WTAP, LDHB, AASS, STT3A, RIMKLB, HSP90AA6P, CXADR, CCDC82, LSM12, LCOR, OSTC, PMS2P1, WDR36, SACK1F, AKAP13, PTPRG, CNOT2, MAPK1IP1L, GPBP1, ORC4, ZNF570, FZD3, CA12, LDHAL6CP, RDH16,
MYNN, KRR1, CDK6, ZNF660, NUP155, PPT1, HTN1, SLFN12, MORF4L2, DCBLD2, LRCH2, SEMA3A, RARS2, PHC3, TERF1, EYS, SLIT2, OTX2, PDHB, MARCHF6, ORC3, EFHC1, CHD1, TMEM263, WSB1,
DRC3, KLHL28, NDUFV2P1, LCORL, LRP6, RP11-515E23.1, MTF2, PON2, NEDD1, CNOT9, LIN7C, ZMPSTE24, SGPL1, SEPTIN11, DIS3, GTF2E1, KMT5B, SNRPGP10, TCF23, DUSP6, RBM22P3, SPRY1, MRPL47, PRPF40A, ARHGAP18,
RP13-824C8.2, XRRA1, RANBP17, AEBP2, OR2C1, SERINC5, RBM28, ZNF812P, RPGR, POGLUT1, ZNF644, CTBS, TGIF1, SEC24A, RFX3, FIGN, ZNF587, TATDN1, ALG9, TXLNGY, SLC71A1, OCIAD2, FNIP1, CPNE8, PDS5B,
GPN1, MAGT1, CTTN, NR6A1, REV3L, MED21, PAPOLA, SHISAL2A, PPP6R3, SRGAP2C, IAH1, PARD6B, ZNF121, ZDHHC2, RPL7, SFTA3, SLX4IP, HMGCS1, CMTM6, TMEM64, GDI2, G3BP1, PGBD2, TAB2, ZMYM1
